# Dravet syndrome

Organism: Xenopus laevis
Source: Alliance of Genome Resources disease annotations
Evidence codes: IEA electronic annotation

A developmental and epileptic encephalopathy characterized by onset of seizures that are usually refractory to treatment in the first year of life after normal early development and impaired psychomoter development starting around the second year of life that has material basis in heterozygous mutation in the SCN1A gene on chromosome 2q24.

Associated genes (2):
- scn1a.S (sodium channel, voltage gated, type I alpha subunit S homeolog): implicated via orthology, IEA based on SCN1A (Hsa)
- scn1a.L (sodium channel, voltage gated, type I alpha subunit L homeolog): implicated via orthology, IEA based on SCN1A (Hsa)

Identifier: DOID:0080422
Synonyms: DEE6; DEE6A; developmental and epileptic encephalopathy 6; developmental and epileptic encephalopathy 6A; Dravet syndromes; early infantile epileptic encephalopathy 6
Parent terms: is a infancy electroclinical syndrome; is a early infantile epileptic encephalopathy; is a autosomal dominant disease; is a developmental and epileptic encephalopathy; is a Myoclonic Epilepsies
